# Transcobalamin II deficiency

Organism: Homo sapiens
Source: Orphanet rare diseases and associated genes

Transcobalamin deficiency (TC) is a disorder of cobalamin transport that usually presents during the first few months of life and is characterized by megaloblastic anemia, failure to thrive, vomiting, weakness and pancytopenia.

Associated genes (1):
- TCN2 (transcobalamin 2): disease-causing germline mutation(s), PMID:20607612

Identifier: ORPHA:859
Parent terms: is a Disorder of cobalamin metabolism and transport; is a Constitutional megaloblastic anemia due to vitamin B12 metabolism disorder; is a Syndrome with combined immunodeficiency
